Organism: Rattus norvegicus
Source: Rat Genome Database disease ontology annotations
Evidence codes: ISO sequence orthology

Genes annotated directly (1):
- Phactr1 (phosphatase and actin regulator 1): susceptibility, ISO PMID:27792790; ISO PMID:32475314

Further genes annotated to more specific terms (1):
- Col5a1 (collagen type V alpha 1 chain)

Disease: Fibromuscular Dysplasia
An idiopathic, segmental, nonatheromatous disease of the musculature of arterial walls, leading to STENOSIS of small and medium-sized arteries. There is true proliferation of SMOOTH MUSCLE CELLS and fibrous tissue. Fibromuscular dysplasia lesions are smooth stenosis and occur most often in the renal and carotid arteries. They may also occur in other peripheral arteries of the extremity.
Identifier: DOID:9003785
Synonyms: arterial fibromuscular dysplasia; fibromuscular dysplasia of arteries; fibromuscular dysplasias
Parent terms: is a Arterial Occlusive Diseases
Child terms with annotated genes: Multifocal Fibromuscular Dysplasia (1)
